# 17313671-SuppTable1b

Organism: Homo sapiens
Source: Harmonizome dataset GeneSigDB Published Gene Signatures
Set type: PubMedID
Association: gene-PubMedID associations by PubMedID of publication reporting gene signature
Measurement: association by data aggregation

Genes (21):
- BCL11A (BCL11 transcription factor A)
- BLNK (B cell linker)
- CCL11 (C-C motif chemokine ligand 11)
- CD180 (CD180 molecule)
- CD37 (CD37 molecule)
- CD48 (CD48 molecule)
- CD5 (CD5 molecule)
- CD53 (CD53 molecule)
- CD72 (CD72 molecule)
- CXCL5 (C-X-C motif chemokine ligand 5)
- FCRL2 (Fc receptor like 2)
- IGHM (immunoglobulin heavy constant mu)
- IKZF1 (IKAROS family zinc finger 1)
- IL10RA (interleukin 10 receptor subunit alpha)
- IL11RA (interleukin 11 receptor subunit alpha)
- IRF9 (interferon regulatory factor 9)
- MZF1 (myeloid zinc finger 1)
- RAG1 (recombination activating 1)
- SPIB (Spi-B transcription factor)
- STAM (signal transducing adaptor molecule)
- SYK (spleen associated tyrosine kinase)

Study: PMID:17313671
Link: http://genesigdb.org/genesigdb/signaturedetail.jsp?signatureId=17313671-SuppTable1b
